Organism: Homo sapiens
Source: ChEA3, GTEx co-expression library
Content: the 300 genes whose expression follows the factor's most closely across GTEx samples

Co-expressed genes (300):
PDLIM2, KRT2, PKP1, SH3BP2, SERPINA12, DSG1, KRT10, FAM110A, ETV3, FOXN1, CTNNBIP1, DEGS1, KLK5, KLF4, RDH12, SACK1C, KLC3, DMKN, DSP, CLEC2A, DSC1, PARD6G, RNF227, TFAP2A, ZNF750,
HS3ST6, PERP, KCNK7, MAP3K1, SERPINB5, THEM5, COL17A1, DSC3, ALOXE3, SPPL3, KLK7, DLX3, TUFT1, SERPINB7, TMEM45A, KRT80, TRIM29, SERPINB8, IL36RN, JUP, EFNA4, TMPRSS13, CYP4F22, POF1B, ACER1,
ALOX12B, TINCR, BICD2, EFNA3, BPIFC, GJB3, PLA2G4E, IFFO2, FLG, CASP14, GATA3, XCR1, SACK1G, ABCA12, AADACL2, AP5Z1, PLA2G4F, TET3, LGALS7, SEMA3F, LIPM, ADGRF2P, SDR9C7, TGM5, METRNL,
ANKRD35, KRT73-AS1, RPS6KB2, CDSN, KRT1, LY6G6C, WFDC5, UNC93A, SBSN, HOXC13-AS, POU2F3, ADGRF4, KPRP, CARD14, KLRF2, BNIPL, NIPAL4, CLDN1, MAF, RNF135, SDR42E1, TMEM86A, NECTIN4, KRTDAP, KPLCE,
KRT14, SACK1B, MLANA, NKPD1, CDHR1, LINC01805, ZBTB7B, ADAM15, DLX5, DAPL1, TFAP2C, LINC02247, EEF2K, TYR, IL20RB, REEP4, SYT8, PPP1R13L, LGALSL, TP63, RNH1, GSDMC, STARD5, CD1A, TBC1D10A,
SDC1, STK24, EPHX3, GJB4, CALML5, LTB4R, CAPNS2, CXCL14, LINC00640, KLF3, APH1A, VAV3, BTG1, SLC39A2, LORICRIN, IL18, PNPLA1, PKP3, XKRX, GJB5, IGFL2, CERS3, BLMH, LTB4R2, DCT,
LCE2B, SAPCD1, CWH43, MGME1, SLC46A2, ALDH3B2, ASPRV1, TRIM35, RORA, CENPP, EXPH5, IRF6, IGFL3, IL36R, ALDH16A1, GSDMA, PSAPL1, SIK1, HOPX, SP6, SPTLC3, RARG, SLURP1, SLC10A6, MLIP-IT1,
AHNAK2, RCC2, APRT, PRKD2, EGFR, GDPD2, ATP7A, GPR87, ACVR2A, PLA2G3, RPLP1, LYPD5, LINC01550, CASP2, C6orf15, FRMD4B, ARHGEF5, LCE1A, CDC42BPA, IL37, PGLYRP3, SLC61A1, LONRF1, WDR26, ADRB2,
IL34, ARHGEF19, MYCL, RNF39, N4BP1, IL36B, ATP6V1C2, ETS2, LYPD3, SGPL1, TLCD3A, RAB38, XG, FLG2, RDH13, INKA1, ADAP2, LINC00681, HELT, CD44, RAPGEFL1, IL17RE, CAMSAP3, CD207, KRT23,
HLA-DQB2, DEGS2, LCE1C, DGKA, TRPM1, GAN, PLA2G2F, LAMB4, TSPAN14, EDDM13, IDE, TMEM154, KLK11, TNS4, SH3GL1, SUFU, PLEKHN1, PLA2G4E-AS1, LCE1B, LCE2C, TNFRSF19, WNT16, SDR16C5, LIPK, IL38,
KLK8, WNT4, CREG1, NIPAL1, APCDD1, EVPL, NECAP2, KLF5, LCE6A, CASZ1, LCE5A, TUT7, LRP4-AS1, KLF8, IPPK, LCE4A, TYRP1, DLX4, ASCL2, RHBDF2, GRHL2, CPA4, HNRNPA1P33, WNT7B, ZNF385A,
BCL11B, TMEM79, MTA2, AMMECR1, MIDEAS, POU3F1, LAD1, TEN1, TP53, SERPINB12, HECA, CHMP4C, ACAD9, SERTAD2, EPHB3, AATBC, WNT3, C1QA, SLC35F6, DLL1, WDFY2, GLTP, HR, CDCA4, NBEAL2

Transcription factor: MAFB (MAF bZIP transcription factor B)
